# nuclear pore localization

Organism: Bos taurus
Source: Gene Ontology annotations
Aspect: biological process
Evidence codes: IBA biological aspect of ancestor; IEA electronic annotation; ISS sequence or structural similarity

Any process in which nuclear pores are transported to, or maintained in, a specific location.

Genes annotated directly (4):
- NDC1 (NDC1 transmembrane nucleoporin): involved in, IEA
- LMNB2 (lamin B2): involved in, IBA
- FXR1 (FMR1 autosomal homolog 1): involved in, IEA; ISS
- LMNA (lamin A/C): involved in, IBA

Identifier: GO:0051664
Synonyms: establishment and maintenance of nuclear pore localization; nuclear pore localisation
Parent terms: is a nucleus organization; is a protein-containing complex localization; is a localization within membrane
